Organism: Homo sapiens
Source: miEAA, HMDD precursor

microRNAs (3):
hsa-mir-34a, hsa-mir-21, hsa-mir-144

microRNA set: Bronchiolitis Obliterans Syndrome
